# regulation of semaphorin-plexin signaling pathway

Organism: Rattus norvegicus
Source: Gene Ontology annotations
Aspect: biological process
Evidence codes: ISO sequence orthology

Any process that modulates the frequency, rate or extent of semaphorin-plexin signaling pathway.

Genes annotated directly (2):
- Gdnf (glial cell derived neurotrophic factor): involved in, ISO
- Ncam1 (neural cell adhesion molecule 1): involved in, ISO

Genes annotated directly: acts upstream of or within, ISO (4):
Mir27b, Mir27a, Mir23a, Mir23b

Further genes annotated to more specific terms (1):
- Hand2 (heart and neural crest derivatives expressed 2)

Identifier: GO:2001260
Synonyms: regulation of semaphorin-plexin signalling pathway
Parent terms: is a regulation of signal transduction
Regulates: regulates semaphorin-plexin signaling pathway
Child terms with annotated genes: positive regulation of semaphorin-plexin signaling pathway (1)
